CMTR1 (Homo sapiens): relations recorded in MSigDB transcription factor motif sets

CMTR1 has its expression controlled by ATF2; CREB1; E4F1; IRF1; IRF7; IRF8; JUN; NRF1; PAX3; SP1; TFAP2A; TFAP2C.